Gene list: GOMF_PROMOTER_SPECIFIC_CHROMATIN_BINDING
Species: Homo sapiens
Database: MSigDB 2026.2.Hs, GO molecular function
Description: promoter-specific chromatin binding
Exact source: GO:1990841

Members (81):
ATF2 ATF4 BMI1 CHD7 CTCF DDX5 DHX9 DNMT1 E2F4 EED EGR1 EHMT2 ERCC1 ERCC3 ERCC4 EZH2 FOS FOSL1 FOXC1 FOXC2 FOXO1 FOXO4 GADD45A GLI2 GTF2B
GTF2F1 HDAC1 HNF1B HNRNPU IKZF3 IRF3 ISL1 KAT8 KDM1A KLF4 L3MBTL2 LHX3 MACROH2A1 MECP2 MED1 MORF4L1 MORF4L2 MSL3 MSL3B MYOD1 NDN NFE2L1 NIPBL NR3C1 NRL
NUP98 PCGF1 PCGF2 PDX1 POLR2A POU4F2 PRDM1 PRDM15 RBL1 RBL2 SETDB1 SIRT1 SMAD3 SOX10 STAT1 STAT5A SUZ12 TAF10 TCF7L2 TP53 TP63 TP73 TRIM28 WDR13 YY1
ZC3H4 ZIC3 ZNF304 ZNF609 ZNF683 ZNF750
